Organism: Candida albicans SC5314
Source: Gene Ontology annotations
Aspect: molecular function
Evidence codes: IBA biological aspect of ancestor

Genes annotated directly (1):
- CAALFM_CR08920WA (uncharacterized protein): enables, IBA

GO term: acyl-CoA dehydrogenase activity
Catalysis of the reaction: a 2,3-saturated acyl-CoA + H+ oxidized [electron-transfer flavoprotein] = a (2E)-enoyl-CoA + reduced [electron-transfer flavoprotein].
Identifier: GO:0003995
Synonyms: acyl CoA dehydrogenase activity; acyl coenzyme A dehydrogenase activity; acyl-CoA reductase activity
Parent terms: is a oxidoreductase activity, acting on the CH-CH group of donors, with a flavin as acceptor
